Organism: Homo sapiens
Source: Harmonizome dataset Sanger Dependency Map Cancer Cell Line Proteomics
Set type: cell line
Association: gene-cell line associations by differential expression of genes across cell lines
Measurement: protein expression by mass spectrometry

Higher abundance (99):
- BLVRB (biliverdin reductase B)
- PPP1R12BP1 (protein phosphatase 1 regulatory subunit 12B pseudogene 1)
- DNAJC17 (DnaJ heat shock protein family (Hsp40) member C17)
- PTP4A1 (protein tyrosine phosphatase 4A1)
- FOXA1 (forkhead box A1)
- ALDH6A1 (aldehyde dehydrogenase 6 family member A1)
- PPP1R9B (protein phosphatase 1 regulatory subunit 9B)
- CCDC47 (coiled-coil domain containing 47)
- STS (steroid sulfatase)
- DPP7 (dipeptidyl peptidase 7)
- SNRPD2 (small nuclear ribonucleoprotein D2 polypeptide)
- CIP2A (cellular inhibitor of PP2A)
- RNPEP (arginyl aminopeptidase)
- SLC4A2 (solute carrier family 4 member 2)
- SEC16A (SEC16 homolog A, endoplasmic reticulum export factor)
- KIAA0319L (KIAA0319 like)
- G6PD (glucose-6-phosphate dehydrogenase)
- DBI (diazepam binding inhibitor, acyl-CoA binding protein)
- ACSL1 (acyl-CoA synthetase long chain family member 1)
- CNOT12 (CCR4-NOT transcription complex subunit 12)
- TMED9 (transmembrane p24 trafficking protein 9)
- SORD (sorbitol dehydrogenase)
- PSPC1 (paraspeckle component 1)
- PPIB (peptidylprolyl isomerase B)
- RTCB (RNA 2',3'-cyclic phosphate and 5'-OH ligase)
- SUMO2 (small ubiquitin like modifier 2)
- HNRNPH2 (heterogeneous nuclear ribonucleoprotein H2)
- BLTP2 (bridge-like lipid transfer protein family member 2)
- GNPNAT1 (glucosamine-phosphate N-acetyltransferase 1)
- KATNAL2 (katanin catalytic subunit A1 like 2)
- LOC100653005
- CORO1B (coronin 1B)
- MIA2 (MIA SH3 domain ER export factor 2)
- PLEKHF1 (pleckstrin homology and FYVE domain containing 1)
- MIA3 (MIA SH3 domain ER export factor 3)
- STOM (stomatin)
- LOC442389
- PSMD5 (proteasome 26S subunit, non-ATPase 5)
- GRB2 (growth factor receptor bound protein 2)
- TRIM3 (tripartite motif containing 3)
- HYDIN (HYDIN axonemal central pair apparatus protein)
- POFUT2 (protein O-fucosyltransferase 2)
- BCAP31 (B cell receptor associated protein 31)
- NVL (nuclear VCP like)
- MLPH (melanophilin)
- DMD (dystrophin)
- BDH1 (3-hydroxybutyrate dehydrogenase 1)
- SRP9 (signal recognition particle 9)
- PRADC1 (protease associated domain containing 1)
- HID1 (HID1 domain containing)
- DCXR (dicarbonyl and L-xylulose reductase)
- GSTT1 (glutathione S-transferase theta 1)
- PRRC1 (proline rich coiled-coil 1)
- REEP6 (receptor accessory protein 6)
- CLCA2 (chloride channel accessory 2)
- S100A16 (S100 calcium binding protein A16)
- RBM25 (RNA binding motif protein 25)
- GPD1L (glycerol-3-phosphate dehydrogenase 1 like)
- BROX (BRO1 domain and CAAX motif containing)
- VCP (valosin containing protein)
- BANF1 (barrier to autointegration nuclear assembly factor 1)
- NAGA (alpha-N-acetylgalactosaminidase)
- GMPPB (GDP-mannose pyrophosphorylase B)
- PCYT1A (phosphate cytidylyltransferase 1A, choline)
- DDX42 (DEAD-box helicase 42)
- SCP2 (sterol carrier protein 2)
- CCAR1 (cell division cycle and apoptosis regulator 1)
- SRP54 (signal recognition particle 54)
- REEP5 (receptor accessory protein 5)
- TFAP2D (transcription factor AP-2 delta)
- NAPA (NSF attachment protein alpha)
- EMD (emerin)
- XRCC1 (X-ray repair cross complementing 1)
- RAD50 (RAD50 double strand break repair protein)
- PCK2 (phosphoenolpyruvate carboxykinase 2, mitochondrial)
- TRIP11 (thyroid hormone receptor interactor 11)
- ARFIP2 (ARF interacting protein 2)
- TEX2 (testis expressed 2)
- NTF3 (neurotrophin 3)
- SCOC (short coiled-coil protein)
- SRSF6 (serine and arginine rich splicing factor 6)
- C1orf35 (chromosome 1 open reading frame 35)
- MAP3K3 (mitogen-activated protein kinase kinase kinase 3)
- RAB1B (RAB1B, member RAS oncogene family)
- PDXDC1 (pyridoxal dependent decarboxylase domain containing 1)
- BNIP1 (BCL2 interacting protein 1)
- LIG3 (DNA ligase 3)
- COMT (catechol-O-methyltransferase)
- NHERF1 (NHERF family PDZ scaffold protein 1)
- CRABP2 (cellular retinoic acid binding protein 2)
- TMED2 (transmembrane p24 trafficking protein 2)
- RNY3P9 (RNY3 pseudogene 9)
- CRAT (carnitine O-acetyltransferase)
- ACBD3 (acyl-CoA binding domain containing 3)
- VPS18 (VPS18 core subunit of CORVET and HOPS complexes)
- RAP2C (RAP2C, member of RAS oncogene family)
- ALDH4A1 (aldehyde dehydrogenase 4 family member A1)
- RAB27B (RAB27B, member RAS oncogene family)
- HNRNPF (heterogeneous nuclear ribonucleoprotein F)

Lower abundance (98):
RIF1, NCBP2, YEATS2, CMSS1, MROH6, RSU1, WBP4, RNPC3, PDPR, DHX33, PPP2R2A, ADPGK, CCDC167, MAPKAPK2, UBAC1, ERAP1, IFI35, SDHAF3, XPO7, POLA2, TMEM167A, DENND4C, MUC3A, POLR2E, NYX,
FXN, PTGR1, KIF15, ICAM2, RPL36A, BSG, TUBA8, SCARB1, ABCB10, ACADM, RUFY3, SCO1, ATF6B, RBPJ, METTL15, WDR46, HAUS1, PTPN2, HMGN3, BASP1, DDX52, CASP8, TRIM56, PARP4, ZNF671,
NCAPD3, AUP1, ANXA11, NEDD1, TGM3, SDF2, ARL2, NAA20, MYO1E, UQCC1, USP9X, ATAT1, PARD3, WDR74, PRIM1, SLC39A14, ARPC1B, PSME4, EMG1, SHROOM3, LUZP1, ECH1, ESF1, MYO7A, SLX9,
NOC4L, USP36, ENDOD1, BYSL, EDN3, WDR70, OSBPL9, SLC25A12, AUH, BRD2, DOCK9, MPC2, PNO1, NAA30, QPRT, SMYD5, SLC75A1, PLSCR3, EEIG2, CDCA3, SNX30, RPF1, LAMTOR4

Set: MDA-MB-453
cell line derived from Breast Carcinoma Metastasis (Cell Model Passports, SIDM00272)
Link: https://cellmodelpassports.sanger.ac.uk/passports/SIDM00272
